# protein localization to early endosome

Organism: Bos taurus
Source: Gene Ontology annotations
Aspect: biological process
Evidence codes: IEA electronic annotation

A process in which a protein is transported to, or maintained in, a location within an early endosome.

Genes annotated directly (1):
- ARL8B (ADP ribosylation factor like GTPase 8B): involved in, IEA

Identifier: GO:1902946
Synonyms: protein localisation in early endosome; protein localisation to early endosome; protein localization in early endosome
Parent terms: is a protein localization to endosome
